Organism: Homo sapiens
Source: ChEA3 tissue library, innate immunity
Content: genes co-expressed with the factor in samples of this tissue

Co-expressed genes (300):
NRGN, BMP8B, VSIG2, FOXE1, OTX1, DLX3, KCNIP2, CPNE2, INAVA, COL9A2, ZNF280A, SPA17, DUSP7, PKDCC, AGT, CCL21, PRAME, APOC2, MID1IP1, FANCE, CAP1, MLXIPL, APOC4-APOC2, PPT1, SMAP2,
B4GALT3, RP11-726G23.10, XAGE1A, MAGEB2, TBL2, ABCC6, SPNS2, ADAMTS15, APBB1IP, PCDHGA11, SELENON, HMGA1, NFYC, CYP19A1, ROBO4, KCNC3, NKX6-1, LASP1, PPP1R2P4, PPCS, C3orf80, NKX2-4, WASF2, AC019185.2, NT5C1A,
SP1, SZT2, DOCK8, PTGS1, ISM1, USP2, HMGA1P1, NOMO1, XAGE1B, MBP, RPS3AP24, SATB2, WIPF3, ANKS6, PDE1B, DMRT2, P3H1, CARNS1, TRPM8, DYNLT5, PINLYP, TBX18, PRR32, SUN2, LANCL3,
OXCT2, SLC20A1, ATF6B, RP11-550F7.1, SLC45A3, SHOX2, TIPE3, ZMPSTE24, ZFP69, YBX1P1, RAC2, ALX4, NCSTN, SP9, TRIT1, TMTC1, RP11-685B14.3, PRAM1, FOXL2, IQSEC2, PEX19, CREB3L2, BARX1, ARHGAP30, ZFP69B,
VAV3, XRCC1, RPS6KA1, PCM1, COX5BP3, NOMO3, CTD-2620I22.2, RP11-85D18.1, IPCEF1, MYH14, EXO5, PTPN7, ST6GALNAC6, DCAF8, STAC2, SLC22A31, RARG, ERMP1, ITGAL, DIAPH1, NANOGP3, RP11-201K10.3, FAR2, RP11-403I13.9, CITED4,
FAM91A3P, SPRY2, ATP2B3, PLCB2, NTSR1, ADAMTS8, TUT7, ERMAP, UGT2B25P, DCAF12L1, TMT1B, FOXJ3, RFX8, AC005741.2, EVI2B, CARS1P2, SPATA31F3, MTND2P28, PSD4, SNHG28, NOMO2, MCFD2, CBL, OXA1L, FBXO32,
ZYX, OR2M5, OR52E7P, CTB-60B18.17, XKRX, SZRD1, GIPC3, MEF2D, RBPMS2, KRT77, ITGB7, SH3BGRL3, ZDHHC3, DENND4B, CASS4, SLC30A3, MARVELD1, KLHL38, DECR1, GALNT12, PABPC4, MPL, ITGA5, STK38L, WDR26,
SQLE, OR8A2P, RTL3, GJB6, RP11-488L18.4, OR2T12, SLC22A16, PPP6R1, MLNR, CAPN11, DOCK5, RP11-353N4.5, SLC1A5, KCNQ4, KRT18P32, TLN1, GIT1, KNOP1P1, ATP8B2, GCNT1P4, RFLNB, ERLIN2, RP11-889L3.4, XK, CSPG4P13,
CDC42SE1, PCYOX1L, CES2, TEX264, ZNF684, PPIE, DGKZ, SSR2, SHANK1, AC255361.1, ACP3, MAP3K7CL, CNIH4, TRERF1, EPRS1, HMGN2P6, PACSIN2, NBPF4, ECHDC2, AR, HDAC9, RPS6KA2, MSL3B, MCM3AP, CD164,
CPNE6, FOXN1, RP11-529P9.1, VN1R12P, STIP1, C11orf21, TIE1, RAB11FIP5, ARHGEF1, GRAMD4P5, HOXA1, DUSP6, EIF3D, UCN2, SHC1, PPFIBP1, YBX1, GANAB, PRRC2A, RP11-488L18.6, COX6A1P2, RELL2, FAM86B3P, INSR, BRPF1,
RP5-1052I5.2, KRT17P3, TDO2, CSPG4, HMGN1P9, PRDX6, ZNF117, AMY1C, RECK, ARAP3, SLC29A1, TRPC5OS, DNTTIP1, PYCR2, MZF1, STAT6, GNRHR2P1, HECA, SPINT1, DMRT3, SACK1H, DUSP9, TMEM164, CHD1L, ALG1L13P,
GTF3C1, VIT, OR2D3, SETDB1, RGS13, TSPO2, BSNDP1, INPP5D, KLHDC3, GABRR2, PAQR5, BAG6, DUXAP9, HSPB7, RP11-334E6.4, ULBP2, MCEMP1, DPEP1, NKAIN1P1, HMX3, OR7E7P, RP11-440L16.1, KRT78, NUP210, LOXL4

Transcription factor: DLX4 (distal-less homeobox 4)
